Organism: Rattus norvegicus
Source: Gene Ontology annotations
Aspect: biological process
Evidence codes: IEA electronic annotation; ISO sequence orthology

Genes annotated directly (2):
- Cpeb2 (cytoplasmic polyadenylation element binding protein 2): acts upstream of or within, ISO
- Srp9 (signal recognition particle 9): involved in, IEA

Further genes annotated to more specific terms (4):
- Eif4a3 (eukaryotic translation initiation factor 4A3)
- Shfl (shiftless antiviral inhibitor of ribosomal frameshifting)
- Cpeb3 (cytoplasmic polyadenylation element binding protein 3)
- Rack1 (receptor for activated C kinase 1)

GO term: negative regulation of translational elongation
Any process that stops, prevents, or reduces the frequency, rate or extent of translational elongation.
Identifier: GO:0045900
Synonyms: down regulation of translational elongation; down-regulation of translational elongation; downregulation of translational elongation
Parent terms: is a regulation of translational elongation; is a negative regulation of translation
Regulates: negatively regulates translational elongation
Child terms with annotated genes: negative regulation of cytoplasmic translational elongation (1); negative regulation of selenocysteine incorporation (1); negative regulation of translational frameshifting (2)
